SEH1L
Homo sapiens, miEAA, NPInter mature

microRNAs (117):
- hsa-miR-520g-3p
- hsa-miR-302d-3p
- hsa-miR-208b-3p
- hsa-miR-449b-3p
- hsa-miR-34c-3p
- hsa-miR-612
- hsa-miR-551b-3p
- hsa-miR-499a-3p
- hsa-miR-3180-3p
- hsa-miR-424-5p
- hsa-miR-1298-5p
- hsa-miR-145-3p
- hsa-miR-21-3p
- hsa-miR-30c-1-3p
- hsa-miR-613
- hsa-miR-10b-3p
- hsa-miR-142-3p
- hsa-miR-3169
- hsa-miR-423-5p
- hsa-miR-921
- hsa-miR-410-3p
- hsa-miR-4271
- hsa-miR-548p
- hsa-miR-765
- hsa-miR-513a-3p
- hsa-miR-206
- hsa-miR-708-3p
- hsa-miR-186-3p
- hsa-miR-342-3p
- hsa-miR-5195-3p
- hsa-miR-4293
- hsa-miR-221-3p
- hsa-miR-9-5p
- hsa-miR-302a-3p
- hsa-miR-545-3p
- hsa-miR-18a-3p
- hsa-miR-605-5p
- hsa-miR-633
- hsa-miR-223-3p
- hsa-miR-943
- hsa-miR-590-3p
- hsa-miR-922
- hsa-miR-1197
- hsa-miR-3184-3p
- hsa-miR-212-5p
- hsa-miR-374c-5p
- hsa-miR-195-3p
- hsa-miR-409-3p
- hsa-miR-506-3p
- hsa-miR-28-3p
- hsa-miR-488-3p
- hsa-miR-542-3p
- hsa-miR-208a-3p
- hsa-miR-486-3p
- hsa-miR-103a-2-5p
- hsa-miR-888-3p
- hsa-miR-19a-3p
- hsa-miR-302b-3p
- hsa-miR-873-5p
- hsa-miR-103b
- hsa-miR-5688
- hsa-miR-132-3p
- hsa-miR-16-1-3p
- hsa-miR-377-3p
- hsa-miR-432-3p
- hsa-miR-497-3p
- hsa-miR-424-3p
- hsa-miR-335-3p
- hsa-miR-495-3p
- hsa-miR-19b-2-5p
- hsa-miR-34a-3p
- hsa-miR-29b-2-5p
- hsa-miR-935
- hsa-miR-554
- hsa-miR-602
- hsa-miR-596
- hsa-miR-2110
- hsa-miR-491-3p
- hsa-miR-31-3p
- hsa-miR-19b-1-5p
- hsa-miR-4315
- hsa-miR-449a
- hsa-miR-548c-3p
- hsa-miR-15b-5p
- hsa-miR-2052
- hsa-miR-760
- hsa-miR-2053
- hsa-miR-3179
- hsa-miR-138-2-3p
- hsa-miR-218-2-3p
- hsa-miR-4270
- hsa-miR-466
- hsa-miR-493-5p
- hsa-miR-33a-3p
- hsa-miR-30c-2-3p
- hsa-miR-3202
- hsa-miR-2054
- hsa-miR-214-3p
- hsa-miR-3139
- hsa-miR-493-3p
- hsa-miR-1-3p
- hsa-miR-6838-5p
- hsa-miR-140-3p
- hsa-miR-6835-3p
- hsa-miR-503-3p
- hsa-miR-15a-3p
- hsa-miR-508-3p
- hsa-miR-1252-5p
- hsa-miR-494-3p
- hsa-miR-1285-3p
- hsa-miR-374b-3p
- hsa-miR-15b-3p
- hsa-miR-10a-3p
- hsa-miR-129-2-3p
- hsa-miR-3120-3p
- hsa-miR-369-3p
- hsa-miR-18b-3p
